Organism: Mus musculus
Source: RegNetwork

Targets (179):
Tmc5, Elfn2, Zfp362, Lamp2, Rai14, Snd1, Slc23a3, Nphp4, Nnat, Nup160, Ccnc, Septin7, Nrn1, Tead2, Fuom, Nfia, Tmod2, Nek8, Tmc1, Ube2k, Tmem134, Cacna2d3, Fam229a, Ddb1, Npy1r,
Ywhae, Nudt17, Gm5627, Nppb, Zfand3, Dock5, Edf1, Mylk2, Haus4, Sptbn2, Thrap3, 2310057M21Rik, Slc35a4, Mpc2, Smo, Chd3, Ldoc1, Shfl, Arpc5l, Psd2, Cst13, Ephb2, Tm4sf5, Mast4, Dcaf11,
Fam20b, Nos2, Tmem145, Gapdh, Plau, Prb1b, Clptm1, Prkg2, Dpy30, Lmbr1l, Col25a1, Gcg, Aurka, Gsg1l, Myo15a, Mink1, Gprc5c, Prrg2, Tssk2, Rbbp4, Rrbp1, Gm11437, Gorasp2, Tnfaip8l3, Tram1,
Myh10, Hoxa4, Fpgs, Trpc2, Adam10, Tmem248, Gsk3a, Map3k3, Emd, Kif16b, Nipsnap1, Cacnb2, Nol11, Sp3, Dpp3, Itsn2, Rex1bd, Ttc39b, A830073O21Rik, Hpcal4, Map2k5, Hint2, Mier3, Tulp4, Pcgf5,
Tex24, Fam171a1, Serinc4, Pnpla6, Mbd2, Ganab, Marchf10, Mapkbp1, Lyrm4, Zyx, Glg1, Magi3, Tcn2, Sptbn4, Ube2m, Ascc1, Fmnl2, Ppp2r5d, Rhobtb1, Clip3, Wnt10b, Tmem54, Aoah, Mmp13, Frmd4a,
Katnb1, Pef1, Zfp91, Cul3, Nsg1, Myef2, Mxd4, Gtpbp1, Csnk2a2, Prrt2, Ctbp1, Bbc3, Lhx4, Cflar, Tgfb3, Tnpo2, Glycam1, Dclre1a, Clec4d, Gatad2a, BC107364, Coq10b, Pde4dip, Impdh1, Frrs1,
Apoa2, Srsf5, Zdhhc19, Rnf5, Kdm6b, Def6, Dok4, Galnt10, Rnf121, Iqsec2, Slc25a1, Pdpk1, Pmis2, Khdrbs3, Ahdc1, Efemp1, Polr1d, Phc3, Otx1, Cux1, Faah, Ttc39c, Fgf10, Irf2bpl, Slc35d3,
Atxn7l3, Uba7, Amd2, Tgfa

Regulator: mmu-miR-323-5p
